rRNA processing (GO:0006364)
Caenorhabditis elegans, WormEnrichr library GO Biological Process AutoRIF

Set type: genes linked to the term through PubMed papers that mention both

Genes (9):
- F15E6.3 (Glycine-rich cell wall structural protein)
- rop-1 (RNA-binding protein RO60)
- rrp-8 (Ribosomal RNA-processing protein 8)
- fem-3 (Sex-determination protein fem-3)
- lin-35 (Retinoblastoma-like protein homolog lin-35)
- die-1 (C2H2-type domain-containing protein)
- mrpl-36 (Ribosomal protein)
- dom-3 (Decapping nuclease dom-3)
- skn-1 (BZIP domain-containing protein;Protein skinhead-1)
